Organism: Homo sapiens
Source: DISEASES (Jensen lab), knowledge channel; confidence from 1 to 5

Genes annotated directly (1):
- PLCG2 (phospholipase C gamma 2): confidence 5, MedlinePlus

Further genes annotated to more specific terms (3):
- NLRP3 (NLR family pyrin domain containing 3)
- SAA1 (serum amyloid A1)
- SAA2 (serum amyloid A2)

Term: Cryopyrin-Associated Periodic Syndromes
A group of rare autosomal dominant diseases, commonly characterized by atypical URTICARIA (hives) with systemic symptoms that develop into end-organ damage. The atypical hives do not involve T-cell or autoantibody. Cryopyrin-associated periodic syndrome includes three previously distinct disorders: Familial cold autoinflammatory syndrome; Muckle-Wells Syndrome; and CINCA Syndrome, that are now considered to represent a disease continuum, all caused by NLRP3 protein mutations.
Identifier: DOID:9008464
Synonyms: cryopyrin-associated periodic syndrome; cryopyrinopathies; cryopyrinopathy; familial cold urticaria; familial cold urticarias; FCU
Parent terms: is a syndrome; is a Hereditary Autoinflammatory Diseases
Child terms with annotated genes: CINCA syndrome (3); familial cold autoinflammatory syndrome (1)
